Organism: Homo sapiens
Source: Enrichr library Orphanet Augmented 2021
Set type: genes associated with a disease
Resource: http://www.orphadata.org/

Genes (102):
CCT6A, SLC30A6, FBXO5, DBR1, SGO2, SSBP1, ZWILCH, ACTL6A, POLR1B, INTS7, PRPF4, WDR3, CSTF1, GART, PPAT, MRPS16, NANP, NOL11, FARSB, NUP37, EXOSC2, NPM1, TMEM267, DDX18, RFC3,
BRIX1, MRM2, EIF2S1, TIMM8A, YARS2, LRR1, RFWD3, TMA16, NOP58, ILF2, WDR43, MIS18A, TSR1, DDX21, POLR1F, DARS2, GTF2H3, TRMT10C, DKC1, POP1, FIGNL1, CENPL, G3BP1, ABCE1, ALG8,
PIGW, RFC5, DUSP12, PARPBP, ORC5, SNRPE, RAN, DSN1, PA2G4, DBF4, WDR12, FASTKD3, DUS4L, DCAF13, DDIAS, TIPIN, SRPRB, YEATS4, SAAL1, AIRIM, PNO1, COIL, RPP40, ERCC6L, TMX1,
NIP7, EEF1E1, TEFM, TIMM17A, MAD2L1, BUB3, PIGM, C5orf34, UMPS, NIFK, TMEM209, CHRNA5, URB2, NUP35, NDC1, POLR1C, PSMG1, TFAM, SLC25A17, PUS7, GTPBP4, MRPL3, LSM5, RPF2, UTP15,
METTL2A, CHAC2

Set: Hypercoagulability syndrome due to glycosylphosphatidylinositol deficiency ORPHA:83639
